TG(20:1(11Z)/22:1(13Z)/20:2n6)
Homo sapiens, Harmonizome dataset HMDB Metabolites of Enzymes

Link: http://www.hmdb.ca/metabolites/HMDB50553
Set type: metabolite
Association: protein-metabolite associations by manual literature curation
Measurement: association by literature curation

Genes (34):
APOA1, APOA4, APOA5, APOB, APOC3, APOE, CD36, CEL, CES1, CETP, CPT1A, CPT1B, CPT2, DGAT1, DGAT2, LIPA, LIPC, LIPE, LIPF, LIPG, LPL, MGLL, MOGAT1, MOGAT2, MOGAT3,
MTTP, P4HB, PLB1, PNLIP, PNLIPRP1, PNLIPRP2, PNPLA3, PNPLA4, SLC27A1
